PMC3489685-1746-6148-8-96-S2.xls-ctr Up 1 5-Gene Symbol
Homo sapiens, Enrichr library Rummagene signatures

Study: PMC3489685
Set type: gene sets mined from supplementary tables of open-access papers
Resource: https://rummagene.com/

Labelled up (50):
- MOB1B (MOB kinase activator 1B)
- VCPKMT (valosin containing protein lysine methyltransferase)
- ANP32E (acidic nuclear phosphoprotein 32 family member E)
- LIN7C (lin-7 cell polarity scaffold C)
- GXYLT1 (glucoside xylosyltransferase 1)
- WAPL (WAPL cohesin release factor)
- TNPO1 (transportin 1)
- TBC1D14 (TBC1 domain family member 14)
- DLGAP5 (DLG associated protein 5)
- ITGA6 (integrin subunit alpha 6)
- PCOLCE2 (procollagen C-endopeptidase enhancer 2)
- POMT1 (protein O-mannosyltransferase 1)
- DPCD (deleted in primary ciliary dyskinesia homolog (mouse))
- TNS1 (tensin 1)
- CIAPIN1 (cytokine induced apoptosis inhibitor 1)
- ETFDH (electron transfer flavoprotein dehydrogenase)
- OCA2 (OCA2 melanosomal transmembrane protein)
- PSMD9 (proteasome 26S subunit, non-ATPase 9)
- ASCC1 (activating signal cointegrator 1 complex subunit 1)
- SFT2D2 (SFT2 domain containing 2)
- SLC25A12 (solute carrier family 25 member 12)
- NRAS (NRAS proto-oncogene, GTPase)
- RGS13 (regulator of G protein signaling 13)
- GPN1 (GPN-loop GTPase 1)
- NAPG (NSF attachment protein gamma)
- BTBD3 (BTB domain containing 3)
- HEBP2 (heme binding protein 2)
- DLGAP1 (DLG associated protein 1)
- ALDH5A1 (aldehyde dehydrogenase 5 family member A1)
- THEMIS2 (thymocyte selection associated family member 2)
- DPYSL3 (dihydropyrimidinase like 3)
- PXYLP1 (2-phosphoxylose phosphatase 1)
- NSG1 (neuronal vesicle trafficking associated 1)
- NDUFS1 (NADH:ubiquinone oxidoreductase core subunit S1)
- PRPS2 (phosphoribosyl pyrophosphate synthetase 2)
- SAR1A (secretion associated Ras related GTPase 1A)
- LRP8 (LDL receptor related protein 8)
- GMFB (glia maturation factor beta)
- UQCC1 (ubiquinol-cytochrome c reductase complex assembly factor 1)
- TTLL1 (TTL family tubulin polyglutamylase complex subunit L1)
- BIRC5 (baculoviral IAP repeat containing 5)
- SMC5 (structural maintenance of chromosomes 5)
- AGO2 (argonaute RISC catalytic component 2)
- ABITRAM (actin binding transcription modulator)
- CA2 (carbonic anhydrase 2)
- EIF5A2 (eukaryotic translation initiation factor 5A2)
- ACAT2 (acetyl-CoA acetyltransferase 2)
- SCD (stearoyl-CoA desaturase)
- PDHA1 (pyruvate dehydrogenase E1 subunit alpha 1)
- JAML (junction adhesion molecule like)
